Organism: Homo sapiens
Source: miEAA, SM2miR mature

microRNAs (6):
- hsa-miR-27a-3p
- hsa-miR-27b-3p
- hsa-miR-323a-3p
- hsa-miR-451a
- hsa-miR-328-3p
- hsa-miR-148a-3p

microRNA set: Vinblastine
